Structure: ABarappapap
Species: Caenorhabditis elegans
Database: Alliance of Genome Resources curated wild-type expression
Description: embryonic cell
Identifier: WBbt:0006369
Parent terms: is a embryonic cell

Genes expressed here (2):
- egl-18 (Putative transcription factor egl-18): (Nematoda Life Stage, in situ reporter) PMID:11532911
- elt-6 (Transcription factor elt-6): (Nematoda Life Stage, in situ reporter) PMID:11532911
